# FLECAINIDE

Organism: Homo sapiens
Source: Probes & Drugs

Targets (21):
- SCN5A (sodium voltage-gated channel alpha subunit 5): blocker, inhibitor; biochemical pActivity 5.19; cellular pActivity 5.52; drug target
- CACNA1D (calcium voltage-gated channel subunit alpha1 D): cellular pActivity 4.57
- KCNC1 (potassium voltage-gated channel subfamily C member 1): blocker; biochemical pActivity 4.0
- LMNA (lamin A/C): biochemical pActivity 5.4
- NPSR1 (neuropeptide S receptor 1): biochemical pActivity 6.2
- CACNA1C (calcium voltage-gated channel subunit alpha1 C): cellular pActivity 4.57
- OPRK1 (opioid receptor kappa 1): biochemical pActivity 5.15
- PMP22 (peripheral myelin protein 22): biochemical pActivity 4.02
- KCNH2 (potassium voltage-gated channel subfamily H member 2): inhibitor; biochemical pActivity 5.41; cellular pActivity 5.41
- TGR: biochemical pActivity 4.4
- SCN4A (sodium voltage-gated channel alpha subunit 4): inhibitor
- RYR2 (ryanodine receptor 2): inhibitor
- KCNA2 (potassium voltage-gated channel subfamily A member 2): blocker
- KCNA5 (potassium voltage-gated channel subfamily A member 5): blocker; biochemical pActivity 4.0
- KCNA1 (potassium voltage-gated channel subfamily A member 1): blocker
- CACNA1F (calcium voltage-gated channel subunit alpha1 F): cellular pActivity 4.57
- CACNA1S (calcium voltage-gated channel subunit alpha1 S): cellular pActivity 4.57
- KCNA7 (potassium voltage-gated channel subfamily A member 7): blocker; biochemical pActivity 5.1
- SLC6A2 (solute carrier family 6 member 2): biochemical pActivity 4.54
- KCND2 (potassium voltage-gated channel subfamily D member 2): biochemical pActivity 5.0
- ADRA1A (adrenoceptor alpha 1A): cellular pActivity 4.68
